Disease: Cryopyrin-Associated Periodic Syndromes
Species: Homo sapiens
Database: DisGeNET, all sources
UMLS: C2316212
Class: Disease or Syndrome

Score 0.3 or more (4):
NLRP3, MME, PLCG2, NLRC4

Score 0.1 to 0.3 (2):
- IL1A (interleukin 1 alpha)
- IL1B (interleukin 1 beta)

Score below 0.1, mostly text-mined (33):
MEFV, TNF, CASP1, IL18, ATN1, KLK3, CAPS, IL6, SH2B2, MVK, MYD88, STS, CDA, EGF, IFNG, IL1RN, IL10, IL17A, LCN2, MPO, NPPA, RENBP, SAA1, SAA2, TLR4,
TNFRSF1A, PSTPIP1, CARD8, PCLO, PYCARD, SOST, IRAK4, NOD2
